Organism: Homo sapiens
Source: Enrichr library PFOCR Pathways 2023
Set type: genes read from a pathway figure of a published paper
Resource: https://pfocr.wikipathways.org/

Genes (9):
- AIP (AHR interacting HSP90 co-chaperone)
- BRAF (B-Raf proto-oncogene, serine/threonine kinase)
- DELEC1 (deleted in esophageal cancer 1)
- EGF (epidermal growth factor)
- EGFR (epidermal growth factor receptor)
- MITF (melanocyte inducing transcription factor)
- MTOR (mechanistic target of rapamycin kinase)
- PDK1 (pyruvate dehydrogenase kinase 1)
- PTEN (phosphatase and tensin homolog)

Set: PMC4008642 F1
Study: PMC4008642
